Organism: Homo sapiens
Source: Enrichr library ARCHS4 TFs Coexp
Set type: genes whose expression correlates most with the named gene across public RNA-seq samples
Resource: http://amp.pharm.mssm.edu/archs4

Genes (299):
RP6-159A1.2, MUC16, ZNF26, RP1-232L22__B.1, ZNF428, DDC, RP5-961K14.2, RTN4, DCLK1, RPL9, TSHZ2, PHF14, EBF3, CDH4, ERC2, CPEB3, GPC2, ZNF445, RPL7P9, SOBP, CDH2, Z83313.1, IZUMO2, SUMO2, XKR4,
DYNC1I2, DCAF12L2, FEV, FOXA2, RP11-104C4.6, ADARB2, RP11-37J13.1, CH17-140K24.8, KCNJ6, SLC36A2, MAPT, TVP23C-CDRT4, SLC18A1, SCN3A, GPR157, GSK3B, KIAA1549, NCK2, CCDC184, SHISA7, FXR2, TMEM53, DACH1, SPC25, RIIAD1,
NMBR, DCLK2, NEUROD4, GLRA2, KRT36, FAM222A, BEX3, TMSB10, CPSF4L, AFDN, TUBA1C, SRGAP1, NCAM1, CYP26B1, SPEG, RP11-382A20.3, RPL37, CNPY1, MAGEF1, CTD-2228K2.2, DPYSL3, RP11-231P20.6, NDUFB1P1, HOXD3, SEPTIN3,
LRRTM1, PITX3, SRGAP3, DNAJC12, LAMP5, RIMKLA, RHEBP1, HSP90AA1, SHLD2P2, COL1A2, PITHD1, HOXC9, CCNI, NDUFV3, NR4A2, RAB23, RP11-334A14.2, CTC-543D15.1, POU3F3, RP1-273G13.2, RPL37A, PIK3R3, CACNG7, TOX3, RP1-296G17.3,
CD24, SV2A, ZFHX2, OPHN1, KLF2P2, MTMR9, RBMXL2, GPR173, GREM2, AC011530.4, DENND2A, RAB3C, NREP, DPF1, RP11-306K13.1, PRR36, RP4-545C24.5, AUTS2, CCDC24, ID4, DPYSL2, COL28A1, ATG10, RIPPLY3, ELF2,
FAM90A17, ATP5F1E, GOSR1, NMNAT1, DRD2, CTD-2561J22.3, DAND5, EXOC5P1, SLC16A10, RP11-321A17.3, LMO4, ZNF283, AC009362.2, ELAVL3, UBE2QL1, EPHB2, MGAT4C, KLF2P4, TUBB2B, GABRR1, NCALD, RP11-175E9.2, RGS12, PGM2L1, GAP43,
FCF1, RP11-488C13.1, SLIT1, STMN2, MICAL3, TPTE2P1, CCT6B, H3-3A, DRAXIN, RUFY3, RPL35P6, TUBAP2, NEUROG3, NDN, IQCE, ZKSCAN3, STMN1, ZC2HC1A, PHF21B, HSPE1P16, KIF1B, RALYL, ARMC10, TMSB15A, YWHAEP1,
HCRTR2, CTNND2, ZBTB8B, PCDHB12, GRIN2D, ADAM3B, GFRA1, MAGED4B, FAM229B, TH, ENO1P2, CCDC88A, RP11-320A16.1, CICP22, VANGL2, ING5, ETFBKMT, SLC9A4, MED15P9, PDZRN3, WDR82, PEG10, ACYP1, TUBA1A, YBX1P6,
ARK2C, AC012454.4, SERTAD4, SLC51A, TMCC3, GPM6A, PEX26, FMC1, CAMTA1, MBL1P, RP11-235D19.2, PBX1, NKAIN4, MYT1L, RHNO1, L2HGDH, NKX6-1, CTD-2574D22.6, RP4-701O16.5, LMX1B, PDZRN4, SUMO1P4, MARCKSL1, RFPL3, RPS20P22,
POU3F2, FSD1L, INSM1, TAOK3, BEX5, PTPRO, RASD2, RP13-383K5.4, KIAA0408, KB-67B5.12, ELAVL2, SRSF12, PKIA, CNGA3, TCEAL7, ZBTB8A, ELAVL4, COX4I1P1, LLNLF-176F2.1, FOXD4L6, AARD, MAP6, PNRC2P1, RP11-10G12.2, OBP2B,
SCN3B, CSRNP3, GNG3, TEX14BP, WBP11P1, MSANTD3-TMEFF1, NHLH2, NSG2, IFTAP, DOCK11P1, CELF5, ZNF281, TRIM67, RP11-274B21.12, ART3, RPP14, FAXC, H4C3, EN2, RSRC2, RP11-819M15.1, LLNLF-173C4.1, BASP1, CADM1, RP11-1021N1.1,
EIF2S2P5, NTM, MID1, APBA1, LMX1A, RP4-566D2.1, TCEAL5, NOVA1, CELF4, TMEFF1, ITGAD, SBK1, INSC, TCEAL6, HRCT1, SMIM18, STOX2, MPHOSPH8, ZNF793, PGBDF, FAT3, NTN1, RP11-350J20.9, FZD3

Set: EN1 human tf ARCHS4 coexpression
